Organism: Nakaseomyces glabratus CBS 138
Source: Gene Ontology annotations
Aspect: molecular function
Evidence codes: IEA electronic annotation

Genes annotated directly (1):
- CAGL0B00550g: enables, IEA

GO term: ATP:ADP adenylyltransferase activity
Catalysis of the reaction: ADP + ATP = phosphate + P(1),P(4)-bis(5'-adenosyl)tetraphosphate.
Identifier: GO:0003877
Parent terms: is a adenylyltransferase activity
